Pathway: de novo biosynthesis of pyrimidine ribonucleotides
Species: Saccharomyces cerevisiae
Database: YeastCyc, ConsensusPathDB

Genes (12):
- CPA2 (carbamoyl-phosphate synthase (glutamine-hydrolyzing) CPA2)
- URA1 (dihydroorotate dehydrogenase)
- CPA1 (carbamoyl-phosphate synthase (glutamine-hydrolyzing) CPA1)
- URA7 (CTP synthase URA7)
- URA10 (orotate phosphoribosyltransferase URA10)
- URA2 (bifunctional carbamoylphosphate synthetase/aspartate transcarbamylase)
- URA5 (orotate phosphoribosyltransferase URA5)
- URA4 (dihydroorotase)
- YNK1 (nucleoside diphosphate kinase)
- URA8 (CTP synthase URA8)
- URA3 (orotidine-5'-phosphate decarboxylase)
- URA6 (bifunctional uridylate/adenylate kinase)
